Organism: Homo sapiens
Source: DisGeNET, curated associations
Class: Disease or Syndrome

Associated genes (6):
- TREX1 (three prime repair exonuclease 1): score 0.90; CTD, GENOMICS_ENGLAND, UNIPROT; 14 papers
- ADAR (adenosine deaminase RNA specific): score 0.30; CTD; 1 papers
- USP18 (ubiquitin specific peptidase 18): score 0.30; CTD; 0 papers
- SAMHD1 (SAM and HD domain containing deoxynucleoside triphosphate triphosphohydrolase 1): score 0.30; CTD; 1 papers
- IFIH1 (interferon induced with helicase C domain 1): score 0.30; CTD; 1 papers
- RNASEH2B (ribonuclease H2 subunit B): score 0.30; CTD; 0 papers

Disease: AICARDI-GOUTIERES SYNDROME 1
UMLS: C0796126
